Organism: Homo sapiens
Source: Harmonizome dataset GeneRIF Biological Term Annotations
Set type: biological term
Association: gene-biological term associations from literature-supported statements describing functions of genes
Measurement: association by literature curation

Genes (89):
NFKB1, PRKAA2, SEMA3A, TLR9, SIX1, LILRB1, BSG, F3, CDH3, PRKCB, SNCA, EPO, RAD51, MIR146A, ZFP36, MYCN, E2F5, SHC3, TXN, HP, MAPKAPK2, NHERF1, FANCD2, SFTPD, ELN,
A2M, PARPBP, ADORA2A, TNFRSF12A, TCF7L2, MIR141, EGFR, RLN2, ABCB1, BCL2L2, SRC, CELF1, POT1, INHBB, TLR7, AVP, HGF, NTRK2, FUS, TSC2, AR, PRKAG2, PIM1, CDKN1B, MYC,
PRKCA, CCND1, LMNA, RELN, FANCC, EVL, MIR34C, E2F1, CDKN1A, GPER1, HLA-G, APP, THRB, CEBPA, IL27, POMC, CTNNB1, MMP1, GDF15, PTPRE, PTGER4, TXNRD1, SNAI2, CYP19A1, TSHR,
LEP, NCOA4, APLN, AVPR2, STAT3, JUN, IL17A, DKK1, RPA1, RAD51B, CREM, MAPK14, NPC1, BCL2L14

Gene set: inappropriate
